Organism: Mus musculus
Source: Alliance of Genome Resources curated wild-type expression
Aspect: anatomical structure

Genes expressed here (116):
- Pou4f1 (POU domain, class 4, transcription factor 1): (TS27, immunohistochemistry) PMID:8645597
- Pag1 (phosphoprotein associated with glycosphingolipid microdomains 1): (TS28, RNA in situ) PMID:21915273
- Atp8a1 (ATPase phospholipid transporting 8A1): (TS28, knock-in reporter)
- Islr (immunoglobulin superfamily containing leucine-rich repeat): (TS28, RNA in situ) PMID:10512678
- Slc32a1 (solute carrier family 32 (GABA vesicular transporter), member 1): (TS28, immunohistochemistry) PMID:23044470
- Rrp15 (ribosomal RNA processing 15 homolog): (TS28, RNA in situ) PMID:17163456
- Chat (choline O-acetyltransferase): (TS20, immunohistochemistry) PMID:21651972
- Mmp17 (matrix metallopeptidase 17): (TS28, knock-in reporter)
- Ncs1 (neuronal calcium sensor 1): (TS28, RNA in situ) PMID:9030700
- Mtmr1 (myotubularin related protein 1): (TS28, knock-in reporter)
- Grik5 (glutamate receptor, ionotropic, kainate 5 (gamma 2)): (TS28, knock-in reporter)
- Gad1 (glutamate decarboxylase 1): (TS28, immunohistochemistry) PMID:23044470
- Tmem98 (transmembrane protein 98): (TS28, RNA in situ) PMID:30249802
- Htr7 (5-hydroxytryptamine (serotonin) receptor 7): (TS28, knock-in reporter)
- Rtn4r (reticulon 4 receptor): (TS27, RNA in situ) PMID:14664809
- Adipor2 (adiponectin receptor 2): (TS28, knock-in reporter)
- Mc1r (melanocortin 1 receptor): (TS23, immunohistochemistry) PMID:29316344
- Mmp9 (matrix metallopeptidase 9): (TS23, RNA in situ) PMID:7493406
- Mtmr2 (myotubularin related protein 2): (TS28, knock-in reporter)
- Vegfb (vascular endothelial growth factor B): (TS28, RNA in situ) PMID:8602835; (TS25, RNA in situ) PMID:8602835
- Il17b (interleukin 17B): (TS28, RNA in situ) PMID:11738356
- Apc2 (APC regulator of WNT signaling pathway 2): (TS28, RNA in situ) PMID:15018807
- Gtf2ird1 (general transcription factor II I repeat domain-containing 1): (TS28, knock-in reporter) PMID:17239664
- Slc1a3 (solute carrier family 1 (glial high affinity glutamate transporter), member 3): (TS27, RNA in situ) PMID:9364068; (TS28, immunohistochemistry) PMID:9364068; 2 more
- Grk5 (G protein-coupled receptor kinase 5): (TS28, knock-in reporter)
- Rgs4 (regulator of G-protein signaling 4): (TS28, knock-in reporter)
- Sema5b (sema domain, seven thrombospondin repeats (type 1 and type 1-like), transmembrane domain (TM) and short cytoplasmic domain, (semaphorin) 5B): (TS23, RNA in situ) PMID:8812066
- Gjc2 (gap junction protein, gamma 2): (TS28, RNA in situ) PMID:11160382
- Plekha1 (pleckstrin homology domain containing A1): (TS28, RNA in situ) PMID:26242484
- Sh3gl1 (SH3-domain GRB2-like 1): (TS28, RNA in situ) PMID:10816441
- Cadm3 (cell adhesion molecule 3): (TS27, RNA in situ) PMID:19036974; (TS28, knock-in reporter) PMID:19036974; 1 more
- Epha4 (Eph receptor A4): (TS28, immunohistochemistry) PMID:11438928; (TS27, immunohistochemistry) PMID:11438928
- Vdac1 (voltage-dependent anion channel 1): (TS28, immunohistochemistry) PMID:19646951
- Lats2 (large tumor suppressor 2): (TS28, knock-in reporter)
- Htr4 (5 hydroxytryptamine (serotonin) receptor 4): (TS28, knock-in reporter)
- Lsamp (limbic system-associated membrane protein): (TS28, RNA in situ) PMID:34599206; (TS27, RNA in situ) PMID:34599206
- Jph3 (junctophilin 3): (TS28, RNA in situ) PMID:14559359
- Nrxn1 (neurexin I): (TS23, RNA in situ) PMID:7722633
- Fzd10 (frizzled class receptor 10): (TS28, knock-in reporter)
- Cdk5 (cyclin dependent kinase 5): (TS20, immunohistochemistry) PMID:17492640
- Slc6a9 (solute carrier family 6 (neurotransmitter transporter, glycine), member 9): (TS28, knock-in reporter)
- Gpr37 (G protein-coupled receptor 37): (TS28, knock-in reporter)
- Ecrg4 (ECRG4 augurin precursor): (TS28, RNA in situ) PMID:21349154
- Slc40a1 (solute carrier family 40 (iron-regulated transporter), member 1): (TS28, knock-in reporter)
- Negr1 (neuronal growth regulator 1): (TS27, RNA in situ) PMID:34599206; (TS28, RNA in situ) PMID:34599206
- Cadm4 (cell adhesion molecule 4): (TS28, RNA in situ) PMID:19036974
- Ntm (neurotrimin): (TS27, RNA in situ) PMID:34599206; (TS28, RNA in situ) PMID:34599206
- Map2 (microtubule-associated protein 2): (TS28, immunohistochemistry) PMID:19646951
- Fstl1 (follistatin-like 1): (TS28, RNA in situ) PMID:19595790
- Adgrb2 (adhesion G protein-coupled receptor B2): (TS28, knock-in reporter)
- Adam11 (a disintegrin and metallopeptidase domain 11): (TS28, RNA in situ) PMID:12088751
- Acvrl1 (activin A receptor, type II-like 1): (TS28, knock-in reporter)
- Mmp16 (matrix metallopeptidase 16): (TS28, knock-in reporter)
- Slc12a5 (solute carrier family 12, member 5): (TS25, immunohistochemistry) PMID:23044470; (TS28, immunohistochemistry) PMID:23044470
- Nmt1 (N-myristoyltransferase 1): (TS28, knock-in reporter) PMID:15753093
- Nrxn2 (neurexin II): (TS23, RNA in situ) PMID:7722633
- Ppard (peroxisome proliferator activator receptor delta): (TS28, knock-in reporter)
- Slc9a6 (solute carrier family 9 (sodium/hydrogen exchanger), member 6): (TS28, knock-in reporter)
- Celsr2 (cadherin, EGF LAG seven-pass G-type receptor 2): (TS28, knock-in reporter); (TS28, RNA in situ) PMID:34983065
- Gabra4 (gamma-aminobutyric acid type A receptor subunit alpha 4): (TS28, knock-in reporter)
- Capn5 (calpain 5): (TS28, knock-in reporter)
- Tgfbr1 (transforming growth factor, beta receptor I): (TS28, knock-in reporter)
- Iglon5 (IgLON family member 5): (TS28, RNA in situ) PMID:34599206; (TS27, RNA in situ) PMID:34599206
- Plp1 (proteolipid protein (myelin) 1): (TS25, RNA in situ) PMID:7869079
- Id2 (inhibitor of DNA binding 2): (TS22, RNA in situ) PMID:8989524
- Syngr1 (synaptogyrin 1): (TS28, RNA in situ) PMID:9760194
- B3galt2 (UDP-Gal:betaGlcNAc beta 1,3-galactosyltransferase, polypeptide 2): (TS28, knock-in reporter)
- Lrrk2 (leucine-rich repeat kinase 2): (TS27, RNA in situ) PMID:20403420; (TS24, RNA in situ) PMID:20403420; 1 more
- Htr1f (5-hydroxytryptamine (serotonin) receptor 1F): (TS28, knock-in reporter)
- Ptpro (protein tyrosine phosphatase receptor type O): (TS28, knock-in reporter)
- Gfap (glial fibrillary acidic protein): (TS28, immunohistochemistry) PMID:12441294; (TS28, immunohistochemistry) PMID:10952021
- Ccm2 (cerebral cavernous malformation 2): (TS28, RNA in situ) PMID:16455310
- Slc25a27 (solute carrier family 25, member 27): (TS28, immunohistochemistry) PMID:19646951
- Als2 (alsin Rho guanine nucleotide exchange factor): (TS28, knock-in reporter) PMID:15686953
- Adamts4 (ADAM metallopeptidase with thrombospondin type 1 motif 4): (TS28, knock-in reporter)
- Aatk (apoptosis-associated tyrosine kinase): (TS28, RNA in situ) PMID:29556912
- Tpp1 (tripeptidyl peptidase I): (TS28, knock-in reporter)
- Glul (glutamate-ammonia ligase): (TS28, immunohistochemistry) PMID:27881777
- Olig2 (oligodendrocyte transcription factor 2): (TS28, immunohistochemistry) PMID:34296073; (TS21, immunohistochemistry) PMID:26292052
- Cdk14 (cyclin dependent kinase 14): (TS22, RNA in situ) PMID:9547506
- Ntrk1 (neurotrophic tyrosine kinase, receptor, type 1): (TS23, immunohistochemistry) PMID:8764654
- Fgfr3 (fibroblast growth factor receptor 3): (TS28, RNA in situ) PMID:34296073
- Id4 (inhibitor of DNA binding 4): (TS22, RNA in situ) PMID:8989524
- Gpr19 (G protein-coupled receptor 19): (TS28, knock-in reporter)
- Cspg4 (chondroitin sulfate proteoglycan 4): (TS23, immunohistochemistry) PMID:11329183
- Sema5a (sema domain, seven thrombospondin repeats (type 1 and type 1-like), transmembrane domain (TM) and short cytoplasmic domain, (semaphorin) 5A): (TS28, knock-in reporter)
- Cpeb4 (cytoplasmic polyadenylation element binding protein 4): (TS28, knock-in reporter) PMID:27381259; (TS26, knock-in reporter) PMID:27381259
- Esrra (estrogen related receptor, alpha): (TS28, knock-in reporter)
- Gpr3 (G-protein coupled receptor 3): (TS28, knock-in reporter)
- Krit1 (KRIT1, ankyrin repeat containing): (TS28, RNA in situ) PMID:16455310
- Uspl1 (ubiquitin specific peptidase like 1): (TS28, immunohistochemistry) PMID:20019802
- Capn7 (calpain 7): (TS28, knock-in reporter)
- Gpr37l1 (G protein-coupled receptor 37-like 1): (TS28, RNA in situ) PMID:27881777
- Zfp488 (zinc finger protein 488): (TS28, RNA in situ) PMID:16908628
- Mpl (Mpl proto-oncogene, thrombopoietin receptor): (TS27, immunohistochemistry) PMID:20667107; (TS26, immunohistochemistry) PMID:20667107; 1 more
- Gad2 (glutamic acid decarboxylase 2): (TS28, immunohistochemistry) PMID:23044470
- Ptch2 (patched 2): (TS28, knock-in reporter)
- Cacna1c (calcium channel, voltage-dependent, L type, alpha 1C subunit): (TS28, knock-in reporter)
- Nsd1 (nuclear receptor-binding SET-domain protein 1): (TS27, RNA in situ) PMID:19741146
- Rai1 (retinoic acid induced 1): (TS28, knock-in reporter) PMID:17517686
- Scg5 (secretogranin V): (TS28, RNA in situ) PMID:7824189
- Opcml (opioid binding protein/cell adhesion molecule-like): (TS28, RNA in situ) PMID:34599206; (TS27, RNA in situ) PMID:34599206
- Rbfox3 (RNA binding protein, fox-1 homolog (C. elegans) 3): (TS28, immunohistochemistry) PMID:19646951; (TS28, immunohistochemistry) PMID:35210288
- Inka2 (inka box actin regulator 2): (TS24, RNA in situ) PMID:26292052
- Adgre5 (adhesion G protein-coupled receptor E5): (TS28, knock-in reporter)
- Mfge8 (milk fat globule EGF and factor V/VIII domain containing): (TS24, RNA in situ) PMID:27881777; (TS26, RNA in situ) PMID:27881777; 1 more
- Isl1 (ISL1 transcription factor, LIM/homeodomain): (TS20, immunohistochemistry) PMID:21651972
- Bsg (basigin): (TS28, RNA in situ) PMID:9572580
- Ets1 (Ets proto-oncogene 1, transcription factor): (TS22, RNA in situ) PMID:7689222
- Pdcd10 (programmed cell death 10): (TS28, RNA in situ) PMID:16455310
- Esrrg (estrogen-related receptor gamma): (TS28, knock-in reporter)
- Axl (AXL receptor tyrosine kinase): (TS28, knock-in reporter)
- Slc6a11 (solute carrier family 6 (neurotransmitter transporter, GABA), member 11): (TS28, knock-in reporter); (TS21, immunohistochemistry) PMID:24412234
- Dgkq (diacylglycerol kinase, theta): (TS22, immunohistochemistry) PMID:24079595
- Mobp (myelin-associated oligodendrocytic basic protein): (TS28, RNA in situ) PMID:9272636
- Ppm1f (protein phosphatase 1F (PP2C domain containing)): (TS28, knock-in reporter)

Further genes annotated to more specific terms (163):
Ackr4, Acly, Adamts5, Adcy1, Adgrl2, Adora1, Arl4a, Arx, Atp1a3, Bnc2, Cadm1, Cadps2, Calca, Casp3, Cdh6, Chodl, Clu, Ctsc, Drgx, Dst, E2f1, Ebf1, Eepd1, Efemp2, Epha3,
Epha5, Erbb2, Etv1, F2r, Fgf9, Fig4, Flt3, Fos, Foxb1, Foxp1, Frrs1l, Fzd1, Fzd8, Gaa, Gabrp, Gbx1, Gfra4, Glra3, Golgb1, Gphn, Gpr155, Gpr26, Grik1, Grik2, Grik3,
Grm1, Grm3, Grm7, Grp, Grpr, Gsk3b, Hoxb5, Hoxb9, Hoxc8, Hrk, Hspb1, Hspb3, Isl2, Itln1, Jun, Kcnip1, Kcnip3, Kcnip4, Kdr, Kirrel1, Kit, L1cam, Lbx1, Lhx1, Lhx3,
Lhx5, Lhx9, Lifr, Lmbr1l, Lmo4, Lmx1b, Mapkapk2, Mef2d, Megf9, Mnx1, Nalcn, Nat1, Nat2, Nefh, Nefl, Nefm, Nell2, Nes, Ngfr, Ngrn, Nkx6-1, Nova1, Nova2, Npff, Nr2c2,
Nr3c2, Nrg1, Nrp1, Nrp2, Ntf3, Ntrk3, Ostf1, Pax2, Pde2a, Pdgfa, Pirt, Plec, Plxna2, Postn, Ppm1g, Ppp1r1c, Prkcg, Prss12, Ptprg, Rb1, Reg3b, Reln, Ret, Retreg1, Rgma,
Rimkla, Robo2, Rora, Rorb, Rtn4, Rtn4rl1, S100b, Sall3, Sema3a, Sema3c, Sema6c, Slc17a7, Slc6a1, Slc7a8, Smn1, Sncg, Snx3, Sox10, Spire1, Spire2, Spock3, Srgap1, Sst, Stat3, Stx12,
Synm, Tac1, Tacr1, Tardbp, Tenm3, Thsd7b, Thy1, Tlx3, Tnmd, Uchl1, Wwox, Zeb2, Zic2

Structure: spinal cord gray matter
Identifier: EMAPA:35792
Parent terms: is a gray matter; part of spinal cord
Child terms with annotated genes: spinal cord intermediate grey (11); spinal cord dorsal horn (136); spinal cord ventral horn (140); spinal cord motor column (12)
